microRNA set: very long-chain fatty acid beta-oxidation (GO:0140493)
Species: Homo sapiens
Database: miEAA, GO Annotations indirect mature

microRNAs (111):
- hsa-miR-302e
- hsa-miR-520c-3p
- hsa-miR-4483
- hsa-miR-526b-3p
- hsa-miR-20b-5p
- hsa-miR-1228-3p
- hsa-miR-7107-5p
- hsa-miR-520h
- hsa-miR-1293
- hsa-miR-15a-5p
- hsa-miR-16-5p
- hsa-miR-195-5p
- hsa-miR-4472
- hsa-miR-6787-3p
- hsa-miR-520a-3p
- hsa-miR-6742-5p
- hsa-miR-4447
- hsa-miR-150-5p
- hsa-miR-216a-5p
- hsa-miR-4474-3p
- hsa-miR-6795-5p
- hsa-miR-520g-3p
- hsa-miR-339-5p
- hsa-miR-3919
- hsa-miR-887-5p
- hsa-miR-373-3p
- hsa-miR-3123
- hsa-miR-520e-3p
- hsa-miR-4649-3p
- hsa-miR-3065-3p
- hsa-miR-6849-3p
- hsa-miR-15b-5p
- hsa-miR-302c-3p
- hsa-miR-4284
- hsa-miR-1827
- hsa-miR-302d-3p
- hsa-miR-7109-5p
- hsa-miR-3612
- hsa-miR-455-3p
- hsa-miR-650
- hsa-miR-6807-5p
- hsa-miR-186-3p
- hsa-miR-3926
- hsa-miR-4433a-3p
- hsa-miR-1910-3p
- hsa-miR-383-3p
- hsa-miR-20a-5p
- hsa-miR-636
- hsa-miR-3913-5p
- hsa-miR-363-5p
- hsa-miR-6769a-5p
- hsa-miR-216b-5p
- hsa-miR-615-3p
- hsa-miR-24-3p
- hsa-miR-4747-5p
- hsa-miR-7855-5p
- hsa-miR-6756-5p
- hsa-miR-520b-3p
- hsa-miR-6134
- hsa-miR-520f-3p
- hsa-miR-6499-3p
- hsa-miR-365a-3p
- hsa-miR-548s
- hsa-miR-6887-5p
- hsa-miR-6745
- hsa-miR-3151-5p
- hsa-miR-155-5p
- hsa-miR-450a-1-3p
- hsa-miR-219b-3p
- hsa-miR-519d-3p
- hsa-miR-92b-5p
- hsa-miR-6771-3p
- hsa-miR-93-5p
- hsa-miR-6796-5p
- hsa-miR-5196-5p
- hsa-miR-17-5p
- hsa-miR-4665-3p
- hsa-miR-2467-3p
- hsa-miR-328-5p
- hsa-miR-5004-3p
- hsa-miR-6778-3p
- hsa-miR-342-3p
- hsa-miR-372-3p
- hsa-miR-106a-5p
- hsa-miR-491-5p
- hsa-miR-6766-5p
- hsa-miR-5699-3p
- hsa-miR-6513-5p
- hsa-miR-1247-3p
- hsa-miR-3122
- hsa-miR-302b-3p
- hsa-miR-1234-3p
- hsa-miR-6511a-5p
- hsa-miR-520d-3p
- hsa-miR-619-5p
- hsa-miR-595
- hsa-miR-106b-5p
- hsa-miR-7977
- hsa-miR-6788-3p
- hsa-miR-365b-3p
- hsa-miR-302f
- hsa-miR-302a-3p
- hsa-miR-153-5p
- hsa-miR-6748-5p
- hsa-miR-6769b-5p
- hsa-miR-6885-5p
- hsa-miR-4421
- hsa-miR-6516-5p
- hsa-miR-3165
- hsa-miR-4768-3p
- hsa-miR-3190-5p
